Gene set: hESC differentiated to posterior foregut, dataset: 43e63c393f4c73859e66dded2a094c5b
Species: Homo sapiens
Database: Enrichr library Enrichr Users Contributed Lists 2020
Set type: gene lists contributed by users
Resource: https://maayanlab.cloud/Enrichr

Genes (112):
HSPB1, SHH, FAM174B, TMEM14DP, CHD3, MYL7, TRAPPC6A, TMEM123, SYT11, COL18A1, TPPP3, DDAH2, FREM2, SP5, EFNA1, USP46, CCDC80, PCDH8, PLP2, IRX2, TUBB2A, METRN, MAL, RPRM, CELSR1,
FBN2, CRLF1, EPHA7, GABARAP, EVL, WFDC2, DYNLRB1, MBIP, ADD3, ACTC1, EVA1B, ACOT2, LITAF, TNNT2, SNHG11, FOXP2, SEMA3C, COX6B2, IGFBP2, IRX5, FGFR2, PPIC, ATOX1, BTG2, ACOT1,
CRABP2, THBS1, NR2F2, NPC2, DCAKD, EDN3, ANXA2P2, KLHDC8B, WLS, MAL2, MECOM, CAPN6, RASL11B, PTMS, WNT7B, IRX3, FLYWCH2, LY6H, TMEM14C, TMEM14EP, CLIC1, NKX2-1, VGLL4, RDH10, JUN,
SWT1, TMEM14B, NREP, SMS, MYCN, SEC14L1, TRIM2, MSX2, TGFB2, TNFRSF19, IRX1, GALK1, NDRG2, STMN1, ANXA2, CRIP2, COX7A2L, CFL2, MGST1, TPM4, UBE2S, CDKN1C, ETV5, FAM89A, TUBB2B,
PFN2, EMID1, CYSTM1, PHF20L1, LMO7, REM2, ALCAM, NEDD9, ID3, FTH1, CSTB, NPC1
